Gene list: ADH1B
Species: Homo sapiens
Database: Harmonizome dataset Pathway Commons Protein-Protein Interactions
Description: alcohol dehydrogenase 1B (class I), beta polypeptide. The protein encoded by this gene is a member of the alcohol dehydrogenase family. Members of this enzyme family metabolize a wide variety of substrates, including ethanol, retinol, other aliphatic alcohols, hydroxysteroids, and lipid peroxidation products. This encoded protein, consisting of several homo- and heterodimers of alpha, beta, and gamma subunits, exhibits high activity for ethanol oxidation and plays a major role in ethanol catabolism. Three genes encoding alpha, beta and gamma subunits are tandemly organized in a genomic segment as a gene cluster. Two transcript variants encoding different isoforms have been found for this gene. [provided by RefSeq, Nov 2013] (NCBI Entrez Gene Database, 125)
Link: http://www.ncbi.nlm.nih.gov/gene/125
Set type: interacting protein
Association: protein-protein associations from low-throughput or high-throughput protein-protein interaction data
Measurement: association by data aggregation

Genes (9):
- HNF1A (HNF1 homeobox A)
- HNF4A (hepatocyte nuclear factor 4 alpha)
- IRAK3 (interleukin 1 receptor associated kinase 3)
- ONECUT1 (one cut homeobox 1)
- PDE4DIP (phosphodiesterase 4D interacting protein)
- PML (PML nuclear body scaffold)
- RACK1 (receptor for activated C kinase 1)
- SERPINA3 (serpin family A member 3)
- YWHAE (tyrosine 3-monooxygenase/tryptophan 5-monooxygenase activation protein epsilon)
